GO term: haptoglobin-hemoglobin complex
Species: Rattus norvegicus
Database: Gene Ontology annotations
Description: A protein complex formed by the stable binding of a haptoglobin to hemoglobin.
Identifier: GO:0031838
Parent terms: is a protein-containing complex
Aspect: cellular component
Evidence codes: IBA biological aspect of ancestor; ISO sequence orthology

Genes annotated directly (4):
- Hbb-b1 (hemoglobin, beta adult major chain): part of, IBA; ISO
- Hba-a1 (hemoglobin alpha, adult chain 1): part of, IBA; ISO
- Hp (haptoglobin): part of, ISO
- Hba-a2 (hemoglobin alpha, adult chain 2): part of, IBA; ISO

Genes annotated directly: part of, IBA (5):
Hbz, ENSRNOG00000070249, Hbb-bt, Hbbl1, Hbb-b2
